TBP (part 1 of 4)
Homo sapiens, Harmonizome dataset ENCODE Transcription Factor Targets

TATA box binding protein. Initiation of transcription by RNA polymerase II requires the activities of more than 70 polypeptides. The protein that coordinates these activities is transcription factor IID (TFIID), which binds to the core promoter to position the polymerase properly, serves as the scaffold for assembly of the remainder of the transcription complex, and acts as a channel for regulatory signals. TFIID is composed of the TATA-binding protein (TBP) and a group of evolutionarily conserved proteins known as TBP-associated factors or TAFs. TAFs may participate in basal transcription, serve as coactivators, function in promoter recognition or modify general transcription factors (GTFs) to facilitate complex assembly and transcription initiation. This gene encodes TBP, the TATA-binding protein. A distinctive feature of TBP is a long string of glutamines in the N-terminus. This region of the protein modulates the DNA binding activity of the C terminus, and modulation of DNA binding affects the rate of transcription complex formation and initiation of transcription. The number of CAG repeats encoding the polyglutamine tract is usually 32-39, and expansion of the number of repeats increases the length of the polyglutamine string and is associated with spinocerebellar ataxia 17, a neurodegenerative disorder classified as a polyglutamine disease. Two transcript variants encoding different isoforms have been found for this gene. [provided by RefSeq, Feb 2010] (NCBI Entrez Gene Database, 6908)

Link: http://www.ncbi.nlm.nih.gov/gene/6908
Set type: transcription factor
Association: target gene-transcription factor associations by binding of transcription factor near transcription start site of gene
Measurement: transcription factor DNA-binding by ChIP-seq

Genes (10909):
PDCL2 LRRC32 NPEPL1 NAGS FHIP1A LOC100130880 PCYT1A EIF2AK1 MOCS1 MOV10 CWF19L2 NCK1 GDF3 DDX19A LINC01816 PODN LYRM7 MAPKAPK5 CTU2 CES1P1 CBX6 PDZK1 FGF14-IT1 MSLN ARIH2
ABCD4 C2orf15 HAPLN4 PPP6R2 DPY19L2P4 MAP3K12 LYPD6B EDN1 CRY1 MTHFD1L BCS1L LINC02902 HARS2 COL14A1 CRY2 DGKK LRBA MOB2 MAPK7 PMEPA1 NR2F6 DAG1 ANKRD23 ELP4 PRND
TMEM267 CORO1A CDC25A BLOC1S2 PAQR6 IFT140 DYNC2LI1 KHK PCDHGB3 FLRT3 HLA-L DNAH9 IFT81 LYPD4 F7 ANXA3 DENND2D DLD PLEKHF2 CA5BP1 MIR148B PFN4 MIR661 IQCE DRD4
EGR4 IFI27L2 LPCAT1 LOC100630918 GTF2H2C PAX2 MIR663B CPOX ADCY6 HSPA12A ABCC2 MYO5C PDE3A LOC285847 NHSL2 CYP2R1 CCDC66 ELMO2 GIMAP7 TMT1B GLMN CLNS1A MIR484 ENO2 LOC100132077
NFE2 DOK3 DOK1 MOGAT3 POMT2 PIGL AKR7A2 JPH2 FAM110C WASHC4 CEP192 PAPPA MYOD1 CEP55 GSE1 MYLK-AS1 CAMKK2 ACIN1 ARNT2 KCNQ4 PALM2AKAP2 MIR1908 DNLZ HHAT HERC3
KRT23 DNAJA3 PBLD MIR658 KCTD17 MFAP1 CERCAM PALM PLCB3 ADSL KCNE2 MTG1 IQCB1 FAM32A ALG10 MIR4664 NUP54 PRCP NELFB FRZB HACE1 MIR1181 DHCR7 MIR3131 BAG6
DLX6 MECP2 GNPAT PLEKHS1 BCAS1 ATP13A3 MIR618 ARRB2 ADGRL1 P2RY8 FAM47E-STBD1 DYNC1I2 MXRA5 NDUFB8 MRRF FBXO46 FSBP PLD3 NPM1 CEBPE PANK3 FIBIN MORN4 HNRNPA3 ENPP7
BCL11A AP3S2 CLDND2 MIR17 CEP295NL EIF5A2 GMFB OGFRL1 HDX EPS15 OBSL1 AKTIP NUDT4 MAPKBP1 GCKR PHF1 H2AC19 ACOT11 ATG12 IFNAR2 MORC2 POPDC1-AS1 ABCC3 G6PC1 ITGA2
GPR139 NKAIN2 CLDN1 DENND2C FARP1 EGFR NBL1 OSBPL3 PPP4R1L PIK3R6 MIR223 NIPAL1 APOA2 MIR31HG KLF3 OCLN PGAP3 G6PC3 DNAJB1 EXO1 IRAK2 NOTO CORIN MCF2L2 HPGDS
CCT6B PPM1B FSIP1 ENHO LHFPL4 KRCC1 P2RX5-TAX1BP3 INF2 DCUN1D1 AMPD2 PDGFD CHD4 CCDC74A MIR18B PET117 ASXL2 FAM193A KAAG1 HMMR NUDT19 KDELR2 MSH6 MIR1293 FMN1 SRARP
IFNLR1 NPTX1 PI4K2A PIK3R3 PPT2 PEAK1 PARP11 LAPTM4B KHDC4 CDS1 CYYR1 IPO11 GBE1 NDUFAF8 DZIP1 MANEA FLJ22184 PHPT1 ALDH3B1 MBL2 CEBPB HS6ST3 FRAT2 GPRC5B ADAM17
CYP51A1 NWD2 FBXL14 IDH2 GCSH ORAI1 CHRNA7 APBA1 GAREM1 FZD1 IGF2R PELO HOXA1 ATOX1 PLIN5 RLIG1 FXYD6 EBNA1BP2 PCDH20 MYLK3 CFAP46 WASHC2A COX7C RIGI OR5M9
FGF5 CMPK1 COL8A2 FZD10 NCAPG ANK3 PCDHB2 NSDHL CCDC148 GRAP2 PEX3 LOC285626 ARVCF CD52 CRISP2 EPHX2 ARSB PPP1R12B JADE2 HIGD2A MIR20A CEP350 PML LRRC37BP1 PKNOX1
GFI1B IFI16 PNPLA2 PRKAG1 DNER MAFG-AS1 NISCH PPP1R12A CASP8AP2 DUS2 CLIP2 JAGN1 NAA25 MYG1 HUNK CHM NDUFB5 MISP MYLIP ANKRD24 IGSF21 KCNH1 AKT2 MELK COL4A1
LHCGR PRPF31 CDH3 COA4 FUNDC1 TMEM94 DPYD ALDH3A1 NR1H3 H3C8 KIF20A ARSL ECI1 FGFR1 NKX2-6 LOC100288911 FABP5P3 MIR4716 EID2B MIR155 HORMAD2 LOC441601 NDUFB11 MRPL1 MIGA2
DGCR2 NT5DC2 GSTM2 PLEKHJ1 DLEU2 AFDN PPM1F CNBP ANKRD10 GABRG1 CLDN4 OTOL1 MLEC MST1R KCNG3 PKD1L2 PAPLN NFKBID PTPA LAMB2 ACAA2 LCMT1 AGBL2 PITPNM1 HIF1AN
AMD1P2 HHATL NEDD8-MDP1 DPF3 OSBP2 CHPT1 MCM8 IGSF9 CNRIP1 EXOC8 LOC100506713 MSC E2F7 FAM241B LRRC4 CDC45 FCHO2 BRI3 ALOX15P1 BOLA3-DT C11orf21 GNPTG NR1I2 DEUP1 COL4A3
JMJD7 LCOR BBC3 C3orf70 CACNA1B IRF5 LIN7C ARAP1 GPR34 MIR2861 LYAR CHEK2 GXYLT2 DYNC1LI1 CSAG1 GRM8 LGALSL CLK2 BMF CCM2 DEPDC7 P2RX3 MIEN1 ARL11 IGFALS
NECAP1 CTLA4 CALCOCO1 CPSF3 HDHD3 PRECSIT C1QC APLP1 METTL16 PPWD1 LOC100128239 LILRB3 OSBPL7 LGALS9 HOTTIP ANKRD18A CYB5R1 AXL ALKBH3 LOC643542 KCNN4 KIF3C PEPD DPYSL5 LINC00112
LRRC23 NSG2 LINC00309 GNB1 HEPN1 LRTOMT ELP1 BUD13 FBXO33 GAD2 ALDH1A1 PLA2G6 LOC285074 MIR760 AHNAK2 ANKRD37 MPHOSPH6 PIK3CB DARS2 CDV3 ARF6 FLRT2 DR1 B3GNT4 PLEKHA1
GPR173 HBG1 MIR4280 CX3CL1 HMGA1 PPIEL MIR449C IARS2 MIR4648 GHDC NUDT4B KCNE3 MARCKSL1 COX6B1 IRX6 EEF1E1 DNAJC8 PPP3CA CEP164 MRGBP MST1 CARD8-AS1 CAV1 MIEF1 COCH
MTNR1B MYO1C MZT2A PEMT MIR1282 AJUBA BCL2L13 ARK2N CACYBP CCDC18 DAGLA CDKAL1 DOLK ABI3 DENND11 METAP1D MPPE1 LINC00526 ATXN2 IL17RE MINDY4 KLRG2 CYBA RUSF1 GON7
FGA MT1G PRMT2IP LOC100506474 CCBE1 IKZF5 PIP5K1B IRF6 PAXBP1-AS1 PRDM4 GPR153 OPN3 ABCD1 CAND1 DERL3 EFL1 GYPE PRDX3 ALKBH5 PCNX1 LOC100287944 PLXDC2 MRPL30 MAST3 INSYN2A
ACAT2 FOXL2NB ADCY4 WDCP LY6D BCRP2 MIR4257 CCDC17 CHRDL1 CALD1 CCDC8 PIN1 MACROH2A2 LRP3 HOXD4 DHRS3 LOC148413 ALDOC GUK1 HMBS BAX PLCE1 ERGIC2 MIR3188 ALCAM
ZBED8L PCP2 CRYAA NPTXR ERICH6 AIDA NLRP1 KIAA0753 CFAP92 DSC2 KLF12 LYL1 CSNK1E APOOL PFDN2 POLR1E MIR196A2 BTF3P11 DTX3L FST CIRBP AARS1 KLHL18 FGD1 DRC1
CAND2 GPI MYEF2 CHSY1 BEND5 MLX CNN3 TSLIG3A MIF4GD GPN3 PPIH CD2AP DNAJB6 FAM43B HPRT1 FMNL1 PGLS MIR4683 HBS1L EFS FIBCD1 PDZRN3 CRAMP1 LEPROTL1 GCNT3
GSTM4 COG3 CD68 PROZ ATG14 HOOK2 NALF1 NIN MARCHF11 LYSMD2 PDS5B ERBB2 EEF1E1-BLOC1S5 AICDA FNTA LOC729966 AASDHPPT NPY2R CTSZ JAKMIP2 DRAM1 OGFOD3 PIF1 ITPR1 MIR4515
ACTR3 MIRLET7BHG MIR219A2 BTLA FBXO36 IGFBP2 CLHC1 HSPA14 G3BP2 MBTPS2 MIR4526 VPS26C MDH2 LRRC26 ZFTRAF1 CABLES1 AQP4-AS1 FAM234B CREG1 BBS12 MAL2 AFF1 DANCR LSM14A ATP6V1G2
GDE1 CEP72 PLXDC1 COX6C DIRAS2 NUTF2 LONRF1 APOLD1 E4F1 ADAMTSL1 GPN1 CMTM4 ETV3 IER3IP1 HJURP PRM1 CATSPER2P1 LOC100132146 GPR27 POLDIP2 ASPM FAM156A OLMALINC MRPL52 MIR4706
RETREG3 COQ6 EOLA1 HYLS1 ANAPC5 ARMCX5 ANKRD6 NUDT8 GORASP2 EPHA3 GLA ACACA NSMCE3 MRPL23 GLI4 NMT1 GLUD1 MIR4754 NF1 ARHGEF39 HSPA6 PCID2 JOSD2 KATNIP POLD2
MOGS APBB2 KIF5A MIR4634 MGC27382 POGZ GCHFR LYPD3 CPEB4 MMP11 PPM1M MIR663A EMD CAPN1 FAM78A CAST EBP MCIDAS MAF1 PRDX4 MEGF9 CDK11A ARHGAP1 ASMTL-AS1 LPXN
MLLT11 HOXA13 COQ5 GIMAP5 CGB1 KLHL42 MTMR6 ADCYAP1 FGF20 HHEX BIN3 FAM120AOS KTN1 KSR2 DIMT1 PORCN JOSD1 ADM2 DPM2 PSME3IP1 GBP5 PCBP4 LARGE1 FZD8 PROC
PEX6 EXOSC6 CES1 CCDC127 NAT10 AMN GPR132 POC1B AFTPH LINC00482 FEZ1 MTERF2 FGG FGFBP3 PRKD3 GPR19 SLF2 PPY PPP1R15A MIR301B GPR15LG LNP1 NUP62 GTSE1-DT LOC91450
CYS1 NEGR1 EPHA6 PPP1R16B METTL8 HYAL2 ARHGAP15 MKS1 BMP1 FLNB CIB1 HYAL1 GAD1 KLHL17 C1orf21 ARL13B NEUROG1 RETREG1 BANF1 FLJ44511 TAFA2 PCDHGC5 DPH6 HOXC12 EPHX1
ACAP1 BYSL KIF1A ACO2 PAQR8 OXNAD1 CFAP300 IFT122 PID1 CDC23 METTL24 MIR212 MIR4690 LRIF1 NAMPT OAZ2 NEUROG3 ATP11A ATXN8OS MAN2B1 PEG10 AP3S1 ARMCX1 ORC1 MED26
MRE11 MMD FBLIM1 IRAG1 EIF3J CDIPT OS9 KCNJ1 FRK OR2L13 NPSR1 NUP93 LAPTM4A MIR3176 GCN1 MYH10 CXCL2 LOC286367 FBXL13 COX20 NMNAT1 CFLAR EXTL2 KIF2A OCIAD2
LOC439994 GALC HEY1 DSCR8 INHBC LOC100289495 MIR30A ISY1 TAFA4 LINC00426 MTMR4 OGFOD1 CCDC57 MMP2 CYP24A1 ARHGAP29 GLYATL3 LOC100129620 LBX2 POU3F1 PPM1L ERG28 MYO1D ANGPTL4 KRT18P55
KLF13 MXRA8 OSM C5orf63 PLAAT3 NRIP1 C14orf93 COL18A1-AS1 FLJ30679 CTSA CHN1 KCNK3 EMB FBXL19 GALNT7 FAXC NAT9 NUDCD1 TENT5D EXOSC2 GOLM2 LY6G6F PDPK1 MRPL37 IQGAP2
PITHD1 PDCD11 LEAP2 NOXA1 DDX46 CAV2 GCAT CHRDL2 PADI3 GSS MSL1 NCKAP1L PDLIM2 CSNK1G3 POLR2C CYP27A1 PIGY FASTKD5 EPS8L1 PI4K2B MIA3 INO80 LYSMD1 KAT14 MKNK2
IFI6 PCOLCE2 C1RL-AS1 AFAP1L2 CCDC43 CCDC126 NSUN4 EMP1 FAM187B PLIN2 ARMC9 FETUB FOXJ1 PIGX KCNH4 MIR130A H2AC14 TMEM272 SPOUT1 B4GALT5 PAX8 ERCC6L2 CHD9 CDKN1A ACYP2
IL17RC AURKAIP1 NEBL ATP6V0E2 PPP2R1A POU2F3 GDPD2 CSMD1 CRKL MIR1207 LOC642236 H2BC1 GAS7 FUT6 ACOT1 LOC100288181 KLHL7 DNAJC12 PLAC8 CFAP161 FMO4 JMJD6 CENATAC MAP3K4 FAM120B
B4GALT3 ITIH3 MIXL1 MZF1 DLX5 NRN1L HELB SLC66A2 EPB41L3 MIR29A GABRD ABLIM3 DHX30 C19orf38 LRP10 DVL3 GK5 LOC728739 WDR97 GUCY1B1 NHLRC1 CCNJL ABCA9 DNAJB14 DDAH2
NAT2 DOCK11 OSCP1 GPRIN2 APP KHDC1L LINC03040 ANKRD11 AXIN1 H2AC4 CRELD2 EMC4 MIR99B MIR4276 LINC02909 BKGD ISM1 NAA80 NKTR MS4A1 MIR629 CFAP90 SPACA9 PDK4 FBXO43
MTCH1 MRGPRE LRCH3 COXFA4L2 PGRMC1 ANKRD39 AFAP1 ATE1 PLEKHD1 FAM53A GABARAP FBXO10 CARMIL1 ATP2B1 LIPT2 KAT2B HDAC2 CRELD1 SLC33A2 LBX1 POLR2L LOC100130992 PALMD CRYBA2 INIP
CXCL14 MARCHF1 ANKS1B NCSTN HES7 EYA1 KPNA1 CABYR DCXR LMX1B DDN NR1D2 OR8G2P MYORG C20orf144 REXO6P KREMEN2 LOC339529 MYCN FBLN2 PLEKHA7 POU3F3 DISP2 BAHD1 ARFGEF3
CEACAM19 PRKRIP1 HEATR5B LINC00467 ITGA3 HAVCR1 CPVL CST3 GCLC IHH E2F8 CITED2 NFIL3 IMPDH1 LPIN1 MTIF3 BTN3A3 GALK1 BIRC5 C16orf54 FOXD2 MPZL2 ANKH PRP4K CDC42SE2
ATP13A1 GATA1 NHLRC3 LOC100507250 ITGA1 KIAA1191 DPCD CDHR1 EFCAB7 GRK5 MYO3A ELOVL3 MARCHF9 CSNK1A1 ARHGAP11A NANOS1 ARHGAP19 NABP2 PDE10A CD9 CHAF1B BRAP PANK1 LAS1L PHF10
DYDC1 GADD45GIP1 LSG1 BPTF BMPER HTT PEX13 TESMIN CSGALNACT2 CHST14 C9 MIR4441 FAM218A NDUFA9 FECH ACTN4 C1QTNF2 IVD RAB5IF MED1 OPRM1 FAM3B MAGI2-AS3 CCDC137 MAP4K2
G3BP1 DALRD3 DOK6 MIR3912 MUC1 NIPSNAP3B CLASP2 CALHM6 POM121 CAMKMT DNAJC9 MRPS5 POLM LRRC14 KIAA0408 PLSCR4 LCP2 OVCA2 ATAD3B GPC2 PCBP1 QTGAL CCDC68 C15orf62 CIRSR
ASAH1 LOC100134868 CUL4B COQ10B ARHGAP45 NDUFC2-KCTD14 CTSC ERAP2 CTXN1 NIBAN3 POLD4 NUP210L ATP6AP1 NUP160 HIPK3 HBEGF OC90 FBXO27 MIR3678 ANKMY1 FKTN OLFML3 MIR424 CHL1 BAG2
C6orf132 MAPT MIR373 CDSN BNC2 HSF1 LOC728392 CD83 CNIH1 POLG BPNT1 LIMK2 CEP290 LOC100130987 ATMIN PRDM15 VCF1 GPD2 NRSN2 CDKL5 LOC653486 PPT1 GBP4 MAPRE1 RTL10
PAX5 NAP1L2 BCOR MYO5B CT62 DAZAP2 MRGPRG MED13 NME1 ADGRD2 PCNX4 NFAM1 TENT2 C6orf136 MAMDC2 INPP5J CIDECP1 CYP20A1 F9 GLE1 EXT1 CXXC1 DNAAF2 EXTL3 ALDH4A1
LILRA6 H3C3 CFAP119 BNC1 HID1 FSTL3 DCAF7 CYP27B1 MRAP2 LRP1 PCNA-AS1 PRKAR1B HEBP1 PLK2 FCER1A PPP2CB AKR1E2 OTOF NECAP2 ATF7 CCT2 AGK EVL NGLY1 EMC6
PHF2P1 CTNNB1 EIF3M PEX16 GAS2L3 CITED4 MB CCDC88B PCLAF CYP4F2 CCDC88C LYPD1 INAFM1 TMEM250 FANCL DNMBP-AS1 HMGXB3 GHR MORC3 LHFPL1 LOC645513 BTRC ATG2A MAP3K11 MAPRE2
PITX3 CPNE1 BLCAP MAP6D1 NDRG2 IGFN1 GGT7 ING5 MR1 INPP5K PNPLA6 HAUS3 MFSD11 CYTOR PLA1A C8orf48 CXCR3 ADRM1 PHLPP2 GALR3 MIR636 MIR205HG FOXI2 PLVAP CPED1
OOSP1 MRPL11 GIT2 GPR63 BCAP29 FUS IRS4 ELOF1 FOXA3 EEF1AKMT3 MECOM DERL2 MIR3655 ATRAID DDAH1 KCNIP2 CAMK2N2 ADCY1 INTS13 MBTD1 HMGN2 NIT1 ING4 CYP2J2 HSD17B12
MIR635 METTL25 B3GNT7 CXCL12 BAIAP2L2 EXOC3L4 IQCN PPCDC CEP170 MFSD12 C11orf65 NIPSNAP2 MBIP GAL NACC2 POMGNT1 B3GALNT2 LLGL1 CDCP1 PKIB SACK1D ARB2BP AOPEP CRLF3 KLF15
GOLIM4 INTS4 ACTC1 PDF LZIC KCNC3 MTTP NAGK LMO2 OGT EIF3G NLRP2 ETFB ACADL PLPPR5 ECHDC1 CALU NRF1 C2orf76 MPZL3 KIF1C MIR942 PIP4K2B CLPP FBF1
CCDC12 GDAP2 MBNL2 HIRIP3 EXOC1 CHST8 CYB5D1 PARP8 KMO MIR662 LDOC1 PA2G4 C1RL EIF2D MFN1 MIR4663 HDDC3 MRGPRG-AS1 NGRN BMS1 MKKS BRINP1 AARS2 PLRG1 ALOX12P2
CLDN7 HUWE1 IL22RA1 ALPK1 PRPH GTF2F1 GTF2H2 GINS1 ABCA5 ARTN CFAP45 ACTG2 CASP4 HTR6 PRPF40B MIR3167 FAM215A EEF1B2 HSD3B7 CATSPER4 FBXL4 COL9A2 CIROZ AKAP8 FBLN7
IL17C ERCC3 PIP4K2C GPR171 DDX52 ABCC4 ATP5PO NSFL1C NF2 MRPL20 ARFIP2 MKI67 CENPC KCTD3 CLSPN MIR4732 CDKN1B BRWD1 MIR19A CD79A NT5DC3 PCSK7 ELAC1 LYPLA2 KAT7
ATP6V1C2 FAT4 BIRC7 INTS8 DLGAP4 PABPC4L PRKAG2 GASK1A FOXE1 MIR551A CAMK2D AP5B1 MRAS NRG2 GTF2H4 LMCD1 PACRG NOPCHAP1 CRK MEGF11 ILDR2 ARHGEF40 HES3 ITPR3 BRAT1
MIR3193 BOP1 D2HGDH GPR75 ABCA3 NCOA3 MIR4323 H2BC5 ERLEC1 CD69 BORA HSPB6 AGMAT EIF5 C1GALT1C1 NCR3LG1 CARS2 DNAI1 AFG3L2 KCTD11 PPM1D ITGB5 IPO5 GGN CYFIP1
OSBPL1A GPR83 BLK CCDC92 ARG2 AP3B1 NPEPPS POLR1G LYN BAZ2B CDKL1 CDK12 LHX6 MGME1 JCHAIN ABI2 KIAA0319 POFUT4 CCDC141 ARSG MOCOS CAP2 LOC100129046 LIMCH1 DCLRE1C
KCNH5 ATP8B5P CGB2 CDK5RAP2 CAPN2 PKP2 MIR503 MDFIC HCRTR1 ADA AZGP1P1 ALS2CL ITGB4 COX19 MRPL12 LDHAL6A ASB6 FLJ40194 CUEDC2 LOC100270746 AKAP12 LHPP MTPN FAM78B ARSA
FGF11 ADAP1 PIGG OR4D5 LGMN MARCHF4 MTMR3 DDX42 IFNL2 AKR1A1 MPHOSPH10 FLVCR1-DT ABHD8 POLR3D COPS8 MIR193A MIR4273 MYO10 MRPS33 PPP1R7 FAM222A PLCD3 ALKBH8 LOC339803 FLOT2
AK3 DVL2 POP1 KIAA0513 NDUFAF1 PRPSAP1 ID4 CDC16 PCDHGB1 GLT8D1 GORAB PLCG1 MARK1 GPKOW AKAP10 TIMCC ALG10B NOXRED1 PHF11 LINS1 MRPL45 PLA2G7 LRRC34 POLR1A ADAMTS8
DRD1 HOXA4 PIK3R2 ATP6V1G1 PMF1-BGLAP PIERCE1 CBLN4 DDIT3 MAMSTR EDNRB GSC2 DNAAF11 GBP6 PEF1 LPCAT2 CASP1 CCL15 CTCFL ABHD15 CCDC146 FGF10 ANKRD30BL PAFAH1B3 MIR3148 KCNJ8
PA2G4P4 HEBP2 CFAP276 MRPL38 FLJ33534 FAM167A IDH3B FBXL7 ADGRV1 DTL FDXR DHFR CA2 IFT38 FAM234A CYP26C1 H2AC21 IL40 DNAJB4 NATD1 GABPA CPNE5 PGR PDCL3 ADSS2
HSBP1 LARP1 DDX11L2 ETFDH MAP2K6 ELK3 PIGC EGLN2 CPD MAPK12 IMP3 BPNT2 ADCK2 HCCAT5 HBQ1 ACOT2 ANAPC7 ARSI ABHD18 IQCK TASL FOXK1 PAK2 POC1A GRPEL1
LOC401052 HGS IFNAR1 MME LCTL MAP10 COXFA4L3 NSL1 LOC100128076 NAB2 CCDC144BP EIF4E1B NEIL2 AMBP IFI27 BEST1 CAPG PLEKHM2 ENOX1 PROSER3 LOC389765 NR1D1 MPP7 ADGRL2 FITM2
ALG9 BTF3L4 CCDC50 GPD1L MIR548H4 EGLN3 JTB PBRM1 GAS2L1 PANK2 METTL26 LRRC8B SLC9A3-OT1 MARS1 FBXO28 NXPE3 C12orf60 PER3 SPMIP4 MIR372 DNMBP NMNAT2 PELI2 GATA2 CDC42BPB
FDFT1 IDH3A CFP HSPD1 GATAD2A GNAI3 ATF7IP2 FFAR1 BMP8B NKX2-1 MED24 BAGE3 MIX23 NRROS KLHL3 CARMIL3 CKS2 MCM9 ART5 HEMGN COPG2 MRPS18A ARMC7 NAA30 NEDD8
FBXO41 GUF1 DCUN1D3 MIS18BP1 KRIT1 CRBN MECR ATOH1 EPC2 ERMARD NNMT PHOSPHO1 H1-8 NEDD9 FAM217A FAM13B AGMO HEXB CA9 ENO3 GMCL1 ATXN3 BLOC1S3 MORN5 GOLGA7B
PDLIM3 PINLYP MIR193B MAN1A1 IRS1 ARHGEF3 C8orf44-SGK3 DRD3 CDAN1 IFITM1 MITD1 BCL2L1 GEMIN4 MINAR1 BOLA1 APOA1 CNTNAP1 MICALL2 ETFBKMT FKRP DUSP19 ENTPD7 CHMP7 ITPKA PARN
ELL3 EEIG1 IL15 MRPL48 CDK6 GADD45A KCTD14 BLM CHD1 MIR124-3 PALD1 C6orf141 BBX MDGA1 GPS1 NAE1 MED11 LOC283856 GNG7 DGUOK MRPL22 ASAP3 MAZ GP1BB CCIN
HCK HIF3A LRWD1 PROCA1 COX16 LRRC8D MSRB1 NAGPA MGST2 LGALS17A INPP5F PODXL2 MIR4645 FADS6 CRAT FNDC8 WHRN PHKA2 ADGRB3 EPOR PBX2 ARPC1A GALNT2 KRT3 PAIP1
LOC100499484 MIR4434 HTR7 MYOF IL17RD OSBPL6 BACE1 ANKHD1-EIF4EBP3 ADH5 KIAA1328 MMP25 IFT172 BRIX1 EZH1 ABCA11P LOC440600 CENPB ARL4D CDC42EP5 ALDH7A1 AGO2 PCYT1B MXD4 IL13RA1 HS3ST1
PARG ALG5 NSUN2 PGAM2 IL27RA CEP57 DGKG IFIT2 LRCH4 PAK1 ARSK ABCA12 BEST4 LOC286190 ADD1 LEFTY1 CFD GLG1 LOC100507053 ANAPC2 NPPC DIS3 MAPRE3 AHR MKX
GEMIN8 BCL11B GPR176 CCNQP1 MIR1253 NAA15 ADCY7 FAM120A ACOXL MIR125B1 DNMT3L PIGZ FGD3 POLE LOC652276 HLTF MOSMO MYOM3 DICER1 FAM181B ELL LOC727710 C1orf226 PAK5 IKBKB
GM2A MIR34B CHSY3 GJB2 CRYBB1 ATF6 ALKBH4 MIR219A1 NT5DC1 GDAP1L1 NR4A1 FZD2 NDUFB3 IST1 PCBD1 LAMTOR3 LINC00652 CEP19 PFN3 MTMR14 ALG2 ATXN7L3 DHX34 PIGK MIR339
PDCD1LG2 PRXL2A MIR4756 KCNK13 MIR615 YWHAH-AS1 DAP LRRC8C-DT AANAT VMA22 CIITA DEMA1 EPHA10 NKAIN4 BCLAF3 FIZ1 HPCAL1 BRDT NLRP10 MROH1 CEMP1 OPHN1 HECW2 DISP1 DDX31
KHDRBS3 CCNF FGF19 PROCR ARPC2 MIR3609 CFAP58 PARP16 ARL10 KCNJ11 HAUS1 MAF EIF2B5 HAUS8 DONSON CCDC175 CEP15 ANTXR1 LOC440700 MIR425 MTARC2 MYO18B GPATCH4 CNTNAP2 CMPK2
PDCD6 SPMIP3 LRRC56 FGF18 MGAT5B LPP MIR4442 CRISPLD1 FANCD2 BTN1A1 HIPK2 LAMP1 KARS1 HSPA4 NRDC ETHE1 NPFFR1 PLEKHG5 CTBS NR3C1 CNNM1 LZTS3 NIPSNAP3A CELSR3 PARD3
LRRC15 ECEL1P2 PRPF40A KRTAP10-6 CELF6 HMGB2 ARHGEF19 DNAJC18 DCDC1 NME1-NME2 KLHL30 ANP32A GDI2 APOM GLYCTK MRPL33 ASF1B GLIPR1 PIN4 LRIG3 PNPO KATNAL2 FTO ERAS FNBP1L
AMPD3 ETNPPL PEX11B CYB5R5 FIGN MTFP1 MBD5 NCCRP1 INKA1 ANKRD20A11P KPNA5 COL24A1 CTSD HMGCR MMP7 MRPL21 IFT52 LOC400927 MIR4741 NRP2 BTBD6 ATP11B PLPPR2 CCL16 ATP1A3
FGF2 KIAA1143 HSF2BP CACNA1S OAT ATL2 CLN5 DDX3X STEEP1 NUP37 ADAMTS4 ADH6 HCN3 PELI3 DHCR24 CHRAC1 MIR4469 MIR591 LOC400655 CDK5R1 P2RY2 ANTXRL DENND3 GPATCH2L MAN1C1
ALMS1 CYP4V2 ANGPTL6 PAFAH1B1 CPN1 CCNE2 BEX3 PRPF39 HOXD12 HTR3A IFRD2 PPTC7 LAMA5 MIR3661 MIR3960 MYL12A MIR302B GSTA4 IGF2BP3 EPHB1 IL18 LEF1 ENDOG MEST GRID1
NUBP2 CENPQ CPSF2 DMWD PMM1 MED19 CMYA5 LCMT2 NUP58 LOXL3 FAM161A HPCAL4 CD63 PLCB2 ATG4B CCSER2 NT5C3A LPAR6 LOC100130691 KDM6A NUBP1 LRRC52 LINC02860 GIN1 LOC100289511
FLAD1 ENPP3 MCM3 FLT3LG GAR1 HCFC2 MIR3178 FZD9 PDE4A LOC283731 DRC12 PFKP ATN1 APEX2 IGF2-AS PGPEP1 MZT1 MRPS6 GFRA4 FAM86FP ELAVL4 POU3F2 PARP14 KCNG1 BRME1
ERCC4 CDCA7 FNDC3A DPY19L2P2 KLC3 PLCXD3 YJU2B LOC100289361 CCDC136 HOXC11 KAT5 MYF6 FMNL3 FGFR1OP2 PIGQ NUSAP1 CCDC87 LSS BCL2L12 JAG2 PDE6D LOC100130093 ELMOD1 INPP1 LOC100507351
CARHSP1 MSX1 MIR210 PHF14 LIPT1 EVI2B FASTKD1 PDCD5 FNBP1 CUZD1 ACSS2 PPP1R36 DHRS4-AS1 CNOT7 CACHD1 ACAN FOXD3 BCL2A1 ITPR2 AGL SLC49A3 CACNB4 MPEG1 ECPAS EID2
PLAG1 MYH9 PHF5A DEXI LOC100287015 CBFA2T3 CA6 GLRX3 FBXL19-AS1 ISOC2 EDC4 MAOA LNX1 HIF1A-AS2 CTPS1 ASCC2 ARHGEF10L INVS ISX CAAP1 DPPA4 PISD GUCY1A2 CDCA8 GNG8
KDR GPR26 PDE11A CRYZL1 ABCD2 CEP85L FGGY PRKCD GUSBP5 MIR4322 DOC2GP LRRC42 PLEKHM1P1 H1-10 C6orf47 RELCH FOXL2 EIF2S2 MIA-RAB4B CA7 CCDC28B COPS9 COA1 LINC02870 ARL8B
FCGRT MRPL40 PINK1 IGFBP3 INO80C CCL25 CLDN14 SVBP ANKRD34C BTBD1 H2AC13 HOXD1 BAG3 MTMR2 ACTMAP AIP MIR34A ALS2 PARM1 DNM1L CTDSPL BBS1 DDX28 BAMBI LOC100506023
PPIE IFI30 DNAJC27-AS1 ATP6V0A2 CREBZF C12orf56 DDB2 CNST EGR1 MAFK CHST9 LY6G5B GEN1 GPT EN1 PRDX6 GALR2 PBX1 C8orf34 LRRC75A OLFM3 LOC100505795 ATL1 PAX9 PITPNM3
CRTAP PPP1R11 PRKY ADAMTS6 CHAC1 FERMT1 EPHA5 LRRC37A3 FTSJ3 NLGN2 NCMAP AGPAT4 PFDN4 GPD1 C5orf22 ANKRD13C-DT NUP42 PGCKA1 FNTB LOC100129083 DPP9 MAGEA12 GNAT2 FBXO16 ANXA2R
CNIH3 CELA1 BLOC1S5-TXNDC5 DCPS NEK5 ARMC1 CCDC112 CRTC3 KLHL1 LRRC8E ATOH8 CDC73 CEP128 MEX3B LOC400958 PPP1R3D AMT CIMIP5 GAS6 COMTD1 LRRC4B CLDN9 MMP14 CFAP53 MARVELD1
CACNA1D CDH11 POMGNT2 PRKRA DYNLT1 PPP6C RNF32-DT POGLUT3 PLEKHG1 MX2 HAUS2 H1-1 LOC389332 ATP5PF OSBPL9 ATXN1L LPIN3 AKIRIN1 KCNN2 PPOX FEM1A EIF3H H2BC8 KCNB2 ENTPD8
DHX58 ATP5F1D LOXL4 MAP3K13 ADGRG5 NLRX1 ADI1 FERMT2 CLDND1 GPRC6A AKR7A3 FAM13A AQP5 ATF7IP NDST4 MARF1 CNOT3 ABHD14A-ACY1 DCK MIR302C MIR320A KIF3A LGALS7 GATC CSNK2B
EXO5 BMPR1B LOC441666 LY86 CORO2A ERV3-1 FAM221A MRPS18C PRMT9 CYB5R3 PRMT7 MIR4514 EPC1 ANO5 PDHA1 MAGEA8 CNTNAP5 IL16 FPGS C20orf96 IL17D CFAP20 OPA3 EEF2 CPSF4
LINC00475 FGF21 FOXJ3 CD33 DKKL1 FSAF1 NUP153 DNAH6 LIX1L CREB3L1 PI4KB METTL22 ALAD IMMT CLDN22 NPR1 ADAMTS20 EGR3 PLPP1 LAMP5 ME1 NLGN4X MPLKIP INPP4A VIRMA
TASOR PCDHGA10 ANKRD20A4P LINC00472 LTK MMS19 LOC286059 NCAN NCS1 HOXA10 LOC100287036 NDC80 HAGH FBXW8 OPA1 PLAAT1 FAM86C2P IQSEC3 DIP2A IL13 LINC00473 PIK3AP1 DBNDD2 NDUFB6 CD177
DAPK1 APOBEC3F ANXA5 GYG1 CABIN1 BTBD8 F8A1 NRADDP HYOU1 CDKN2A-AS1 P2RX7 MIR196B CDC42 CPNE4 PPP2R3B AHSP NOL4 LOC100379224 PPP1R3G FAM229B ABTB2 HMG20B FAM151B DCUN1D5 DCAF17
NUDT16L2P ADRA2C LOC374443 FSD1L ORM2 FRMD3 CD248 MRPS21 PLXNA4 LOC284788 HDHD5 PBX4 MRPS2 MIR4750 NDUFV3 COG6 IFIT5 PDE8A BIN2 CDCA4 PLEKHG2 AP4S1 IL23R PPP1R35 MGC45800
GPR162 HECTD1 PRKN ETF1 CEP68 DOCK7 ADAMTS19 CENPM PDCL CGNL1 DNAJC6 P2RY1 KIF9 DHDH PPP1R9B PDXDC2P-NPIPB14P GGT1 EXOSC7 CD72 NOC3L POU4F3 HBZ GOSR1 CSMD2 FOXF1
INTS7 LACTB2 NOP9 HNF1B CLBA1 CNOT6 EHD3 FBXO9 NHS KLRC4 CDO1 MALSU1 AQP7 MIR623 ERAP1 MRPS16 FBXO40 PLAUR CCDC107 POLR3C COL1A1 MTBP FNBP4 GPR161 OR4E2
NAGLU IPO8 NKAPP1 FAM27C CCDC110 CCDC85B PIK3CA ARMC10 FBRSL1 HS3ST4 CHD5 PJA2 MED27 APEH CFAP20DC ELOVL6 NEFH MED13L JRK CHTOP COQ10A HTRA2 GCH1 DNAJC19 KCTD18
ORC5 EXPH5 HOGA1 NCBP3 CAPNS1 ORC2 GABRA3 MCTP1 LONP1 MRPS7 COMMD7 PM20D2 MIR3656 C9orf78 MOXD1 GCNT1 H3C7 FLT3 ENTREP2 PARPBP FAAP24 ORMDL2 IFNGR1 LRCH1 ESM1
